# Aldh1A3

Organism: Homo sapiens
Source: Enrichr library Enrichr Users Contributed Lists 2020
Set type: gene lists contributed by users
Resource: https://maayanlab.cloud/Enrichr

Genes (168):
ABRACL, ACIN1, ACTL6A, AGT, ALDH1A3, ANP32A, ANP32CP, APOE, ARHGAP1, ARHGEF2, ARPC5, ATP6V1G1, ATP6V1H, BANF1, BCLAF1, BUD31, CALU, CASP3, CBX3, CCAR2, CHMP2A, CHMP4B, CHMP4BP1, CLTA, CPNE1,
CPOX, CTNND1, DAZAP1, DCAKD, DDX19A, DDX39A, DDX39B, DEK, DNAJC2, EFEMP2, EIF4A1, EIF4A3, EIF6, ERH, EWSR1, EXOSC6, EZR, FAF2, FBLIM1, FRRS1, FUS, HDAC1, HK2, HMGB1, HNRNPA2B1,
HNRNPAB, HNRNPC, HNRNPCL1, HNRNPCL2, HNRNPCL4, HNRNPF, HNRNPH1, HNRNPK, HNRNPL, HNRNPLL, HNRNPM, IGFBP7, IKBIP, IL1RN, IRF2BPL, ITGA2, KHDRBS1, KHSRP, KPNA4, LAD1, LAMTOR1, LCN2, LPXN, LRRFIP1, LSM4,
MCM5, MMS19, MYL12A, MYL12B, NMRAL1, NONO, NOP10, NPM1, PAICS, PDLIM5, PNN, PPM1G, PREB, PRMT1, PRPF19, PRPF31, PSMC1, PSMC2, PSMC3, PSMC4, PSMC5, PSMD4, PTBP1, PTBP3, PTK7,
PTMA, RALY, RBM25, RCC1, RCC2, RHOC, RIPK3, RPL14, RPL15, RPL18, RPL36, RPL4, RPL6, RUVBL1, RUVBL2, S100A11, S100A8, S100A9, SARNP, SART3, SDCBP, SET, SETSIP, SF3A1, SF3B3,
SFN, SFPQ, SH3GLB2, SLC12A9, SMC1A, SMU1, SNRPD2, SNRPD3, SNRPF, SOAT1, SON, SPON1, SRRM1, SRSF10, SRSF3, SRSF7, SSB, STX7, SUMO1, TARDBP, THUMPD1, TMEM256, TMOD3, TMPO, TMX3,
TNC, TNPO1, TPM3, TPM4, TPT1, TPT1P8, TRA2A, TRIM28, TUBA1B, TXNDC12, UBA2, UBE2I, UBFD1, VCAN, VKORC1, WDR18, XRN2, YTHDF3
